# Pou3f3 (POU domain, class 3, transcription factor 3)

Organism: Mus musculus
Source: TFLink, small-scale evidence

Targets (2):
- Serpine2 (serine (or cysteine) peptidase inhibitor, clade E, member 2): inferred by curator [TRED]; PMID 17202159
- Otx2 (orthodenticle homeobox 2): inferred by curator [TRRUST]; PMID 29087512, 22566684
